Human papillomavirus type 41: curated Gene Ontology annotations
Source: UniProt-GOA
Evidence codes: ISS sequence or structural similarity

host cell cytoplasm (cellular component, GO:0030430)
- E4 (Protein E4): located in, ISS

host cell nucleus (cellular component, GO:0042025)
- E4: located in, ISS
